layer 4 of InsCx
Mus musculus, Enrichr library Allen Brain Atlas

Set type: genes expressed above or below the brain average in a brain structure
Resource: http://www.brain-map.org/

Up-regulated or higher (301):
Ppp2cb, Rnaseh1, Fbxl2, PIH1D3, Wdr33, Pdia3, Cnr2, Chit1, Zfp697, Bag4, Bcas2, Sox18, Trib2, Golga4, Tbrg1, LTO1, Ager, Chsy3, Disc1, Ypel3, Armc8, Emid1, Lrwd1, Prph, Pde6d,
Zbtb34, Synpo2l, Sdk1, Lrrc57, Ptrh1, Gbp5, Gtf2h4, Wnt11, Paics, Mtpn, Tmem120b, Zfp366, Pde4b, Zscan29, Dolpp1, Trappc2l, Grm3, Pcnx2, Psmc3, Wdr74, Myrip, Aldh3a1, Rsrc1, Rdh12, Ercc4,
Lasp1, Klk5, Drc4, Bnip3, Ehbp1, Tbxa2r, Abl1, Rab9, C19ORF60, Ppm1g, LOC102723545, Kcnh5, Stub1, Rxrg, Ecd, CYP4F22, Apom, Commd4, Rnf151, Dnmbp, Akirin1, Ppm1k, Aggf1, Slitrk5, Mindy4,
C4ORF26, Or10p1, Bok, Cnot1, Mocs2, Cry2, Grpr, Ccin, Vps72, Slc49a4, Arl5a, Olfm1, Samd4b, Cask, KIAA0101, Il11ra1, Slpi, Epn2, Lyzl1, Ccl5, Foxd2, Msh4, Pdgfa, Scn11a, Fat1,
Aire, Pakap, Alkbh8, Negr1, Snx18, Tyw2, Ankra2, Dut, Abcc9, Adh5, Ptn, Tex10, Abtb1, Cd180, Etnk2, Pamr1, Amhr2, C11ORF57, Acbd6, Dnaaf5, Actr2, Tspan17, Fat3, Vkorc1l1, Kcnmb3,
Brd7, Gadl1, Lamb3, Eefsec, Tmpo, Kctd11, Nudt14, Ino80, Ssr4, Egr4, Dact2, Adora2b, MORC2, Sbno1, Cfap68, Med1, Pcif1, Pik3r5, Pick1, Mob1a, Myl4, Fbf1, Kiss1, Anapc13, Trak2,
Zbed3, Col19a1, Cant1, Macrod2, Drp2, Cnnm3, Atxn7l3b, Ccdc81, Wdr12, Gsdma, Pik3r1, Foxo3, Sel1l, Aco1, Ppfia3, Plk4, Wsb2, Acvr1b, Htr2a, Mmadhc, Pitx3, Nexn, Nfatc4, Naa16, Hnrnpf,
C21ORF59, Ahrr, E2f3, Adam10, Exosc2, Cyb5b, C10ORF90, Timm8b, Fbxo42, Mrpl27, Paox, Afap1l1, Arl5c, Dab2ip, Ppp1r3c, Thoc3, Lrriq1, B4galt6, Efhd2, Rnf138, Ascc1, Atxn1, Zfyve27, Fancg, Adgrl2,
Adamts9, Ucp1, Cwc25, Gpr68, Leng9, Hgf, Ccdc116, St6gal2, MS4A6A, Larp1, Pkdrej, Zbtb24, Hes1, Aga, C5ORF52, Usp10, Aknad1, Blnk, Slc4a11, Gimap8, Lgals12, Ctdp1, Nanos2, Slc30a4, Pcdha6,
Ep300, Dhx57, Hoxc11, Six1, Col9a2, Zfp410, Asah1, Mrpl58, Itga2b, Zfp830, Diablo, Cdh10, Tlx2, Gcc1, Mixl1, Fcer2a, Sumo1, Bcat2, Hint2, Sh3gl3, Selplg, Dyrk1a, Ndst2, Arfip2, Pir,
Tslp, St14, Dstn, Plod2, Eipr1, Pex5, Zmat5, Ppp1r3f, Cpsf3, Dnajb8, LOC100129361, Otud6a, Hoxa3, Zmynd15, Fgfr1op2, Omg, Cyb561d1, Mip, Hddc3, Clspn, Klhl36, Dnttip2, Snx13, Ctnna2, Mras,
Zdhhc2, Hnf1a, Rbm26, Hes5, Utp25, Dkk2, Fgl1, Dhrs3, P2rx7, Vps8, Pcsk9, Secisbp2l, Cox19, Actn4, Cdyl2, Eloc, Lins1, Srr, Rnf130, Mrm3, Casp3, Rbm19, Polr2k, Irx3, Alg6,
Ralbp1

Down-regulated or lower (300):
Acp2, Actr5, Acyp1, Adamts1, Agtrap, Ahcyl2, Amigo2, Amtn, Amy2b, Anxa2, Anxa4, Apeh, Arhgap12, Arhgef10, Arpc2, Arrdc1, Asb17, Atad5, Atp13a4, Atp5pf, Avil, B3gnt5, Baiap3, Bicc1, Bik,
C16ORF13, C16ORF54, C18ORF8, C1ORF52, C1ql2, C20ORF96, C2ORF61, C2ORF81, Ca2, Cachd1, Carns1, Ccdc137, Ccdc146, Cd69, Cdkl4, Ces4a, Cfd, Cfl2, Chd7, Chrm5, Chrna3, Clic6, Cln6, Cmtm5, Coq7,
Cox16, Cp, Cpt1a, Creb3l1, Crebl2, Crygn, Csrp1, Ctrc, Ctxn2, Cyp26b1, Dcn, Depdc1a, Dhrs7c, Dlec1, Dlk1, Dmp1, Dnajb13, Dnajc5b, Dpysl3, Dpysl5, Dsg3, Ece2, Elf2, Ell3, Elof1,
Erich6b, ERVFRD-1, Fam170b, Fam181b, Fam184a, Fgfr1, Foxl1, G3bp1, Gabra2, Gabrg1, Gast, Gatm, Gcsh, Rgs16, Gdf11, Gdpd2, Get1, Gfral, Gjb6, Glis3, Glra1, Glra2, Gltp, Glul, Gmps,
Gpc4, Gpc5, Gpr22, Gpx7, Grb10, Grk4, Gsn, Gtf2a1, Hacd4, Hcrtr1, Hemk1, Higd1a, Hmga1, Hmgcs2, Hnrnph3, Hopx, Htr2b, Hycc2, Id1, Idh1, Igf2, Igsf10, Il17rb, Il1r1, Insl5,
Ints9, Isca2, Itga2, Itgb1, Itih3, Junb, Kcnd3, Kcnh8, Kctd8, Klrg2, Krt81, Krtdap, Ldlr, Lgals2, Lgals3bp, Limk1, Lmx1b, Lpar6, Lrig1, Lrrc3c, Lvrn, Lyrm1, MAGEA11, Magel2, Manba,
Maoa, Mapk15, Mc3r, Mcm8, Mex3c, Mfsd6l, Mill2, Mki67, Mkrn2, Mmp15, Mmp7, Mogat1, Mtbp, Mthfd1, Mtm1, Mtrr, Mxra8, Naga, Ndst4, Nek1, Nrf1, Nfe2l3, Nhlrc1, Nol7, Npr1,
Nr1h3, Ntrk1, Nts, Odad1, Odf1, Or1j1, Or51s1, Or56a4, Orc3, P2rx5, P2rx6, Pabir2, Pabpc5, Pacs2, Pafah1b3, Pank2, Pappa, Pard6g, Pbx3, Pde6b, Pdlim2, Phf20, Pigh, Pigt, Pim3,
Pkd2l1, Pla2g7, Plxdc2, Pnck, Prr18, Prrx2, Ptch1, Ptgds, Pmp22, Rad9b, Rarres2, Rasgrp3, Rc3h1, Rcbtb2, Rec8, Rgr, Rassf4, Rinl, Rnf128, Rpgr, Rpl3l, Rps17, S100a16, Scn7a, Sdr9c7,
Sema5b, SERPINB1, Serpind1, Serpinf1, Serping1, Sgcg, Sh3tc2, Slc17a6, Slc18a2, Slc25a34, Slc29a1, Slc29a4, Slc38a4, Slc4a9, Smc1a, Smtn, Sntb1, Snx22, Sp1, Sparc, Srebf1, Stard9, Stat4, Suox, Surf6,
Suv39h2, Syt15, Tacr3, Taok2, TAS2R16, TAS2R60, Tbc1d16, Tbkbp1, Tbx22, Tektl1, Tespa1, Tex11, Thsd4, Tifa, Tjp3, Tlr7, Tmem14c, Tmem239, Tnfsf13b, Tpcn2, Trim28, Trim56, Trpm3, Tspan2, Tspan6,
Tspan8, Ttyh2, Tube1, Txnip, Txnrd1, Tymp, Unc5b, Upk3b, Usp40, UTP14C, Vangl1, Vcl, Vgll1, Vwce, Wbp2nl, Wdr31, Wfdc9, Wnt2b, Wnt6, Wnt8b, Zcchc12, Zfp423, ZNF502, ZNF566, ZNF726
